image
Homo sapiens, Harmonizome dataset GeneRIF Biological Term Annotations

Set type: biological term
Association: gene-biological term associations from literature-supported statements describing functions of genes
Measurement: association by literature curation

Genes (33):
- HSPB2 (heat shock protein family B (small) member 2)
- CCND1 (cyclin D1)
- PLAUR (plasminogen activator, urokinase receptor)
- IL10 (interleukin 10)
- TK2 (thymidine kinase 2)
- FASN (fatty acid synthase)
- APOB (apolipoprotein B)
- MKI67 (marker of proliferation Ki-67)
- AIFM1 (apoptosis inducing factor mitochondria associated 1)
- APP (amyloid beta precursor protein)
- GABRR3 (gamma-aminobutyric acid type A receptor subunit rho3)
- ASIC1 (acid sensing ion channel subunit 1)
- MIR212 (microRNA 212)
- ITGA2B (integrin subunit alpha 2b)
- ELN (elastin)
- IL6 (interleukin 6)
- MIR21 (microRNA 21)
- BDKRB2 (bradykinin receptor B2)
- CNR1 (cannabinoid receptor 1)
- CDKN1C (cyclin dependent kinase inhibitor 1C)
- ACD (ACD shelterin complex subunit and telomerase recruitment factor)
- CXCL8 (C-X-C motif chemokine ligand 8)
- MIR126 (microRNA 126)
- RAC1 (Rac family small GTPase 1)
- AKT1 (AKT serine/threonine kinase 1)
- AIFM2 (AIF family member 2, ferroptosis suppressor)
- ENDOG (endonuclease G)
- NR3C1 (nuclear receptor subfamily 3 group C member 1)
- MARK2 (microtubule affinity regulating kinase 2)
- KCNJ2 (potassium inwardly rectifying channel subfamily J member 2)
- CD34 (CD34 molecule)
- AXIN1 (axin 1)
- TP53 (tumor protein p53)
